Organism: Homo sapiens
Source: Harmonizome dataset CTD Gene-Disease Associations
Set type: disease
Association: gene-disease associations by manual literature curation
Measurement: association by literature curation

Genes (2242):
LIF, SLC31A1, GRK2, PARG, UBE2N, LCMT1, GPX4, MAPK1, BAX, TNF, MAPK3, CDKN1A, CAT, CDH1, NFKB1, CASP9, MAOA, IL1B, IL10, SOD2, CASP3, NFKBIA, HSPA8, RRM2, IL2,
TP53, ACTB, IL4, CASP8, GSR, GCLC, CFB, FAS, SOD1, JUN, CCND1, RELA, IL6, JUNB, PARP1, CX3CL1, GJA1, XDH, HSPA1B, TFRC, IKBKB, IFNG, PTGS2, GADD45A, AKT1,
MAPK8, BID, COL1A2, COX4I1, CCL2, ALDH2, CYCS, APP, BCL2L1, G6PC1, VEGFA, EGR1, IGFBP3, NRF1, IL1A, CALR, ARG1, GSTM2, PRKCA, PGR, MAOB, PDIA4, IGF1, BCL2, THBS1,
NFE2L2, ESR1, ANXA5, CTNNB1, NPPB, KRT8, CLU, MCM3, EDNRB, GPX3, JAK1, NQO1, PPARG, PRKACA, ALDH1A1, MDM2, MTA1, SGK1, ATP1A1, HSPB1, IGFBP1, MAPT, HMGCS1, RPRM, ABCC2,
HNF4A, CXCL10, CYP1A1, GSN, KLF4, MANEA, SEPTIN4, ATF2, PTGS1, MAPK9, IFRD1, CCNA2, CTSD, MYC, HSP90AA1, TXNRD1, CASP1, GSTP1, NDUFS5, CEBPG, GUCY1A1, RASD1, ADIPOR2, MAT2A, BDNF,
PRDX2, HSPD1, CREB1, JUND, HLA-F, HELLS, GSTT1, PAX8, CLDN4, RPSA, FSHB, GSK3B, CTSK, CCNF, CYP1A2, GPX2, NOS3, EGFR, NOS2, MEGF10, GAPDH, MARCKSL1, SPP1, APEX1, ADM,
ID3, BAD, PTGDS, EFNA1, ABCC3, SLC25A37, TGFA, GLB1, CCZ1, ACHE, CCNG1, FOS, ASNS, FASLG, HK2, CRH, OLFM1, PPP2R2B, HRAS, TAT, LRRN1, CLDN2, CCND3, NR3C1, MANSC1,
DSP, TGFB2, EIF4EBP1, HSP90B1, CCNB1, EEF1A1, ABCG2, GRWD1, SYBU, BUB1, ECH1, CDC42, VCAM1, PSMC3, MT-CO2, TH, PSAT1, NUPR1, SNCA, GSTA1, DCN, MMP13, GAP43, STAT5B, F3,
ATP5F1B, LHB, PIM1, CCNE1, PSMA5, SLC11A2, PITPNB, CHEK1, ATF4, CEL, PRKACB, PAK1, SORL1, PCNA, EGF, HDAC2, AXIN2, OPRK1, IGFBP2, LIN7B, RIPOR2, SERPINE1, NANOS1, OXTR, LAMA3,
RAB31, DDIT4, NEFH, HDAC1, NR1I3, CFI, TYW5, ZBTB16, PDZD2, APOA4, OCLN, MAP1B, P2RY14, TRAF2, GNG12, GFPT2, IL12B, B2M, DNAJB9, MAPK14, GRB2, DHCR7, SLC10A1, EDN1, HMOX1,
TRADD, PRKAA2, LRRTM1, HSPE1, HSP90AB1, TNFRSF19, MECOM, TMEM45B, IDI1, TSC22D1, CIDEA, CASP4, ACTN2, FZD6, ELOVL7, KDR, CDK1, POMC, IL3, PLEKHA5, ALB, FDFT1, LDLR, SLC2A2, NR2F2,
IRF1, HCRT, TLCD1, CNDP2, SGO2, SGK3, TNFRSF1A, IGFBP5, THY1, CYP3A4, GSTA3, CDCA8, RPL6, PLOD2, KDM4B, CREBBP, CXCL1, NGF, ABAT, PTGER3, CTNND2, DLG4, MMP16, BNIP2, AR,
UPP1, REL, ECI1, LEF1, TMED5, EPHA4, BNIP3, PDE5A, MYH6, WNT5A, ALCAM, PLA2G4A, LDHA, RUNX2, IL18, APOA1, TOP2A, CHRNA4, COL14A1, PELO, NPAS2, FILIP1L, NDUFS3, CDV3, PKM,
CA2, STMN1, CYP4B1, TGIF1, EPO, MTHFD2, PRDM2, BCAT2, PLPP2, MAL2, MYO5B, RARA, PDCD7, ANXA2, CAPSL, EPHA8, NPPA, SPTBN1, GATA6, KRT18, DHRS3, AMD1, H2BC5, CXXC5, APOB,
GATM, ACAT2, EIF5, HEXB, LGR4, PRKCQ, ERRFI1, MSH6, UROS, THSD4, XIAP, HSPA5, NEFM, TCF4, NCOR1, HDC, HPRT1, CFLAR, PLP1, EPCAM, DNMT1, ANGPTL4, ITGAM, STIP1, UGCG,
STAR, HNRNPAB, RPS20, COCH, PFN1, COX6B1, CCNB2, LMNB1, TFAM, ASS1, GRIA1, MGST1, WDR43, FZD10, CTNNBIP1, SULT1E1, PLCB1, CHGA, MAP1LC3A, PPP1R3B, CDK4, IFNB1, MMP7, SELENBP1, PTGER4,
INSIG1, TAC1, HSPA1A, HSD17B2, TYRP1, CAPN2, EIF4E, GSTM1, F2RL2, CYP2B6, KCTD20, IL20RA, ARHGAP28, LPAR3, CFAP263, BSCL2, LTBR, NDRG1, PTPRG, LIMA1, CDC25A, EZR, PTK2B, RIF1, ADARB1,
SNX10, TJP2, IRF6, NR1I2, THBD, SOCS2, CYP17A1, HIF1A, CBLN1, ESR2, CXCR4, CLDN1, ICAM1, HCK, RPL3, RECK, LRRFIP1, IMPDH2, ENO1, NCOA2, GSTO1, PER2, FGFR3, HADH, E2F1,
CCL3, HDAC3, NDUFV2, FBLN2, DLC1, MYO5A, LRP8, CTSB, UCHL1, PRKAA1, LTF, BTG2, GSTA2, MGMT, CYP2E1, EIF2AK1, SNCAIP, KCNJ13, CRK, PSMC6, CD4, CAPRIN1, DDX17, RASGRP1, FSCN1,
TMT1A, SLC7A5, NR3C2, CYP51A1, PLD1, ITGB3, ENO2, GPT, MCM5, GCLM, MXI1, AGRN, HSPB6, PSMC3IP, DUSP8, CAV1, C3, PIK3CA, MYH7, SCARB1, CD14, FADD, CDKN2B, CD44, CASD1,
PKNOX2, CHCHD2, GSK3A, EIF3B, HOXB2, SRSF4, ERBB4, CDK8, KIF20A, PHB1, FABP4, ATF3, CSF2, DCT, CDCA7, CRISPLD2, NPY1R, HSD17B6, MMP3, SLC22A5, CHPT1, PBX1, IRAK2, ELAVL1, SERPINA1,
HSF1, SQSTM1, FOSL1, PDHA1, NID1, PGM1, RAB25, CDK5, GLOD4, SYTL5, NCBP1, ENC1, PLK2, AIFM1, MMP9, FADS2, CXCL12, GLDC, KCNJ8, BMPR2, UBE2QL1, CD80, NTRK2, DDIT3, BHLHE40,
ELOVL6, BSG, PDPK1, SHMT1, PDLIM1, QARS, HOXC6, PLN, PRPF18, MRPL24, AGT, CYP2C9, GFAP, SLCO2A1, COX5A, FOXQ1, PTN, BLM, MGP, PDK2, NPC2, GFRA1, GAS1, LDLRAD4, SRPX2,
RAB38, ITPR1, NOS1, NRP1, LGALS1, NAMPT, MSMO1, BCL2L2, EDN3, SLC4A4, CEBPA, CSRP3, IVNS1ABP, TUBB2B, MMP2, CXCL8, THRA, DYNLL1, CDH11, OLFML3, SLC40A1, JUP, EIF2S1, PHEX, IER5,
RPS6KA1, CSRP2, ATPAF1, SYNPO2, FAM110C, BET1, ADRB2, ECI2, TRMT6, SH3BP4, NOTCH1, DEFA1, CDH2, CTSH, SLC7A2, GAD2, POLD1, CDKN1C, BIRC3, MBP, AURKB, INHBA, YWHAG, GRB10, PLK4,
KIDINS220, MTHFD2L, API5, HOXA10, HLA-G, CTSA, AMFR, EYA2, F2R, NRG1, PRLR, HSD3B1, TK1, SFRP1, HMGCS2, FOSB, PDIA3, FKBP5, EEF1G, GUCY1B1, GNB1, LMCD1, FBLN1, TMEM97, CPS1,
CTSL, CTH, PTGFRN, SYT4, SAR1B, MSRB3, RYR3, PDZK1IP1, CRTAP, BMP2, TPM1, WARS1, SHH, KYNU, ADORA2B, BIRC5, CASP7, SQLE, PTPRF, NCOA3, CRABP2, DFFA, BAG1, RPS6KA3, FOXA2,
NUCB2, SLC2A1, EBPL, CMC2, HACD1, GLT8D2, CSRNP2, RORB, FAM184A, UBE2V2, KBTBD11, THRB, ADORA1, CYP1B1, PTCH1, CPE, PRSS23, EFNB2, ANGPT1, NDC80, GADD45G, TJP1, LOX, CCN2, SPARC,
S100A9, LCK, SERPINF1, ALOX15, EBP, ADAM17, CFTR, LYSMD2, TSPAN12, NTN4, PSMD2, HLA-E, PIAS2, RAP2A, DNER, NETO2, MEOX1, EFNB3, ABHD11, CD36, CYP11A1, STAT6, DUSP10, BMAL1, PLAT,
CDKN1B, PON1, PTEN, IL5, MFGE8, NHERF1, COL2A1, MRPL19, WNT10A, EPHA7, PCDH18, MOXD1, NDUFA1, NUP54, TM6SF1, ADI1, DSTN, TLR4, CEBPD, HSPA9, BMP6, RUNX1, TNNI3, CXCL14, STAT1,
ATP2A2, IL24, ALDH3A2, F2RL1, HMOX2, SMAD4, GLUD1, MUC1, SLPI, EZH1, ACIN1, TINAGL1, CYB561, PLCB3, HNF1B, RPS9, ST6GALNAC2, PRPSAP1, MPZL2, RDH10, CRLF1, ISOC1, FGF2, CD40, HK1,
GLUL, CDC25C, SREBF2, SOCS1, LIFR, BCHE, TIMP3, RAD51, S100A8, PRKCB, MCL1, CSF1R, SPTAN1, NFIB, FASTKD4, HECA, TLE5, CMTM6, UPP2, MC2R, TFB1M, EHD2, PEX2, PTPRA, AMPH,
GTF2B, FZR1, ZCCHC7, TNFRSF11B, CEBPB, SREBF1, HSD11B2, MET, CDC20, FABP7, BIK, SPC25, VASP, RHOA, PTK2, EPHX2, KCNH2, FHL1, PYGL, IL15, CYBA, COBL, IFIT3, ARNT, LIMK2,
SNTG2, CA4, NAA15, IRAK3, HOMER2, MLPH, HESX1, PPARGC1A, AP1AR, NOX3, CRTAC1, ZNF532, RAC1, RCSD1, TLL2, AP4S1, KHNYN, EGR3, BLVRB, SDC2, ODC1, JAK2, CHUK, SLC1A5, KDM1A,
DLG5, EEF1B2, NDRG2, GRIA4, TOB2, GPRC5C, KCNAB1, MEF2C, SYP, BCL2L11, ZEB1, SLC7A11, GH1, ID1, ACSL1, TAP1, CCNA1, TROAP, RND3, RPIA, CAPZB, PEMT, FOXD1, RPS14, TNFRSF14,
ACTA1, AIMP1, FAIM, ITGA5, FOXN3, MTCH2, SLC38A1, NDUFA13, SLC27A2, CREB5, SESN3, TENM3, CNN2, MCM7, WNT3A, CD200, SEMA6A, MLLT3, CDK9, SPRY1, SATB1, IER3, FASN, LPL, TNFSF10,
WT1, NFKBIZ, NREP, RAD51AP1, ATP5F1A, PER1, FOLR1, ABCB1, IGF2, TXNIP, CSF3, CRYBA2, SFR1, DDX39A, CAMKV, EIF2B4, ITGA6, PCP4, KPNA2, ALDH6A1, CELSR2, PTPRR, SEMA3B, SFPQ, RBM24,
GRIK2, CORO2A, FRMD6, MAF, GPM6B, PARVA, POR, RETN, COL18A1, BMP7, F5, RBM12, MACROD1, G3BP1, PTPN21, MYO10, CYP3A5, SRSF10, POLR3K, PBK, MYBBP1A, GLRX, PPFIBP1, EIF4EBP2, MAP3K4,
NPTX2, DRAM1, MEF2D, COL3A1, STAT3, RRM1, CBR3, HMMR, CHAC1, SLC1A3, BCL11A, AQP8, GLRX3, NFE2L3, LRP4, PYCARD, GNAT1, EHD1, PTER, COL21A1, SGIP1, ZNF22, OVOL2, RAB33A, NDNF,
BAALC, PYGO1, CIAO1, CA11, MIGA1, ELOVL4, ANXA4, WEE1, FBP1, KIF2C, NUP88, PITX2, G2E3, TIMM17A, DDX6, COMTD1, CDC27, SFXN2, FUCA1, FGD4, TGOLN2, MAP2, PRKCZ, TACR1, PFKFB3,
CNR1, PRL, RAN, CD83, RAD50, ARC, MAP3K12, SLBP, HES5, PCK1, DLX5, ADAMTS9, OSBPL1A, GAS2, USP1, SLC25A33, PRRX1, CAP2, PPP1R1A, NTF3, KLF5, SPHK1, ADAMTS1, SOX9, FYN,
BDKRB2, HMGCR, XBP1, CCND2, MT1X, ISLR2, MPO, MME, HOXB8, PDIA6, TMEM9B, EPYC, BCAP31, HOXB3, EPHX1, PLAUR, SLC27A6, ENDOD1, SDK1, ST14, RNF150, STXBP1, NCOA7, PARD3, PDE2A,
CTNND1, MMP11, SARS1, FAM107A, CD55, IGFBP4, TMPO, GJB2, ABCC5, HAL, CBS, ALDOC, CDK2, HGF, ABCG1, PLPP3, SLC20A1, FOSL2, DUSP5, LEPR, DECR2, INA, EAF2, ANTXR1, CSTA,
GALM, OGN, ATXN1, GNL3, NEXN, SMOC2, TARS1, COX7B, ARF6, S1PR3, ST3GAL6, C6, DAP3, DDAH2, FN1, DKK1, IL33R, GDNF, PPP1R1B, ID2, LDHB, NR1D1, KIT, GPC3, TAF1D,
MOGAT1, PAK2, RPL10A, SORBS2, VSNL1, SLC4A3, HHIP, TMEM158, PGM3, CENPU, FNDC3B, S100A1, TIPIN, SRPX, ARAF, EMC6, KIZ, EPB41L4B, ADAMTS3, STXBP4, GLRB, CRYBA4, CRYBB1, RASL10B, SIGMAR1,
GMIP, SESN2, MYLK, LRCH1, CPED1, RTTN, TF, PMAIP1, DAPK1, GJB1, ADHFE1, SERPINH1, KLF10, DNMT3A, FKBP1B, ABLIM1, UBE2L3, SMAD6, F13A1, ADAMTS5, GSPT1, LAMA2, ITGA1, WDHD1, UBE2H,
ATXN3, SLC41A2, HJURP, IGF1R, TGFB1, NCF2, S100B, VDAC1, UCP2, CD28, SLC4A2, PRKD1, PDCD4, ANXA7, MAP2K6, MYD88, RPS10, PTP4A1, SUMO1, FAM107B, MT-CO1, ILF3, SLC38A4, MID1IP1, ARRDC2,
P4HA2, SLC26A2, ACOT7, TNFRSF11A, TMEM69, RPS6KB1, FCSK, MAP3K5, KIRREL3, INO80C, HSPA4, DPP4, ZCCHC18, UPK1B, RAB35, RPRD1A, TRPM3, MRPL27, INS, IMMP1L, DGUOK, EHMT2, NFYB, PDGFC, APOM,
PRKAB1, TSPAN8, EEF1A2, C1QBP, SERPINI1, DACT1, TFAP2C, ETV4, FST, CXCL9, DDT, PKP2, FGL1, CLIP1, CLGN, CYP7A1, ABCC1, IGLON5, FZD4, UGP2, DKK3, PDCD5, IL10RB, CRELD2, HACL1,
TRIB2, UBE2B, PSIP1, CCL5, GFRA2, RHOQ, SLCO3A1, CYC1, ELOVL2, GRINA, PLP2, BLNK, CP, MGLL, CYP7B1, PFN2, SULT1C2, SVIL, IRAK4, SETDB2, CDKL1, ALDH9A1, EIF4B, NSD2, PPAT,
ADAM9, SLC13A2, FRZB, MMD, SCPEP1, GALNT4, NFE2L1, IL17RB, TACSTD2, SEMA3C, SPARCL1, WIPF3, IQGAP2, ANKRD6, LPAR4, CYP4V2, TRNP1, CALCOCO2, CDKN3, ZNF385B, PIP4P2, ANXA3, SH3GL1, CYP26A1, GET3,
UNG, ANKIB1, COL23A1, SIM1, ACLY, GHR, CDC25B, THRSP, GCK, PLA2G6, ABCC4, CTTN, TCF7L2, STK17B, ABCC9, CYP21A2, CBX5, ATAD2, ARNT2, PAPPA, RIOK3, RARRES1, COTL1, CACYBP, IMPA2,
RBBP8, DIABLO, NEFL, CYP19A1, EPAS1, SOAT1, RPS3, EIF3A, CA12, UQCRC2, HIVEP1, GPSM2, SDS, ALDH18A1, NEUROD4, RHOU, DICER1, MSX1, GLI1, BAZ1A, USP11, HAPLN3, SMAD2, CKB, LSAMP,
COX4I2, CDX4, LRRC49, ACAD10, LEP, DCP1A, ENPP4, POLR2J, SLC4A8, TM9SF4, VTCN1, ANGPTL7, RNF5, PWWP3B, STXBP2, CREM, GAD1, PPP2CB, SLC1A2, GNA13, RPA2, SLC7A7, GREM1, RPS3A, SOX11,
ZEB2, PTPRK, CLDN7, GPRC5A, CAMK2N1, ST3GAL1, ST3GAL5, PTH1R, G0S2, FOXO1, TSC22D3, RXRA, NPC1, RIPK1, FZD7, UQCRC1, CARS1, CDC6, STK39, FCER1G, YWHAH, SYNE1, CH25H, GPT2, CRIP2,
PER3, NDUFS1, SPSB1, ATP2B4, MTOR, COMT, NEK3, MRPS7, PDGFRA, CAPN9, CTSV, CLDN8, HS3ST2, ABCD4, SLIT1, SCAP, PPP2R3C, PIBF1, BNC1, MRPL11, TMEM68, TSN, UGGT1, ATP5MC2, PRTFDC1,
IPO13, FHOD3, ZCCHC10, PFKM, CCDC28A, IFITM3, TMEM144, PABPC1, GRAMD1C, ARG2, NOX4, CITED2, H2BC21, NR1H3, MCM2, STOM, ALDH1L1, ALDH5A1, INHA, AGR2, HIGD1A, FBN2, LIPG, PIK3R3, ETV5,
BCAR3, HPGD, DIO2, GGT1, PRM1, RABL3, ELL, AZIN1, CHI3L1, UBE2G2, FZD2, PCDH7, CCL1, NIBAN1, DLGAP1, ZNF148, SF3B5, ERGIC3, PLEKHF2, TMEM64, NDFIP1, PCDH8, DYNLRB1, GOT1, TMEM164,
MORC4, TTYH2, ARFGEF3, CRYBG3, REEP4, SYTL4, CRYBG2, CENPV, SLC44A3, MTMR9, MPPED2, MRC2, PGK1, INSR, BOK, RAD51C, HYOU1, ESD, LXN, RAMP2, PPM1D, RGS3, WFDC2, MRC1, ATP1B3,
RAD23B, RETSAT, CHORDC1, TNFRSF12A, DNAJB1, RHOB, MKI67, ITGB2, GCH1, HMGB1, CEP55, FGFR1, FANCD2, SLC2A3, PSMD12, DCXR, LRP2, WSB1, HPSE, RNF113A, SNX3, SEMA3F, GTF3A, CCNE2, TMEM119,
ZHX3, MMP1, EIF3D, SLC16A1, COL4A4, ELAC2, LRRC1, TSR1, MKRN1, SLF1, THEM4, NUDT16L1, KATNAL1, UST, CDC123, CCDC93, ABHD15, PTGER1, SERPINB5, HOXA1, EPOR, AQP3, BAMBI, RAMP1, GNAS,
CCT2, PDLIM7, ATP6V1A, C9, PCSK5, ENPP1, RRM2B, SAA3P, BCAR1, CDCA5, TPD52L1, SOD3, ALAD, MYLIP, BMP4, ATP8B1, PNRC1, SSTR2, GABBR2, GDF15, CYP2C8, PWP2, NEIL2, TBPL1, FOXO3,
SHBG, G6PD, TNFRSF18, COL9A2, P2RX3, DUSP26, EMC9, TUB, ATP6V1F, GGT5, TMSB15A, ZC2HC1A, ADCYAP1R1, NDUFC1, PTPMT1, DYNC1I1, KLHL14, HAND2, LYZ, SNRNP200, NEGR1, COIL, XPO5, XPO7, ADCYAP1,
GPAA1, AFMID, A1BG, TDRD3, HDHD2, SS18, KCNG1, MELTF, CHKA, GRM1, SLC37A4, PSMC2, PRMT1, PPIF, ASPH, COL1A1, EGR2, KIFC1, SLC5A1, TUBA4A, RGS5, CCL22, PDE4DIP, VIM, BTG3,
RWDD2B, PRNP, UBIAD1, PDGFA, QRSL1, MIF, LAMB3, CRHBP, APOC1, HOOK1, CAPG, CA3, CCBE1, RRAGA, TNFRSF21, ATAD1, CSPG5, TST, TCF19, RAC3, GNPNAT1, DLX4, NQO2, RSPO3, NTRK1,
KLHL12, MRPS2, MRPL15, RFLNB, ERCC8, CERS6, MRTO4, ZNF292, FAM171B, MAP4K2, FILIP1, PRTG, MRPL50, IYD, CDH6, CPPED1, SART3, TMEM41B, PPM1E, ZMYM6, NTM, ARRB2, PSMC4, RBBP4, PRSS8,
PSMA1, MYO1B, SHCBP1, CES2, AKR1D1, ACSL5, TMPRSS2, SELP, KLHL35, CLDN3, SERPINA3, IRAK1, NR5A1, PROCR, DCLK1, BARD1, DEPP1, VIPR2, SPAG5, LUM, SLC16A3, PAICS, SLC8B1, GABBR1, RAB3IP,
CASP2, TSPAN1, MT-ND2, BRD7, PRR15, DRC11, CREB3, EMC3, MDFIC, CIAPIN1, MPHOSPH9, TFAP4, NSUN2, TMEM86A, GTF2A2, RRP12, ADAT2, GRHL3, SOX3, GOLGA3, APOLD1, PCMTD2, AIMP2, HSPA12A, PHF19,
BCCIP, MATCAP2, PAQR8, CHRDL1, EFS, USP53, RAB43, MCUB, MT1E, SRSF1, SMAD1, CLIC4, TFDP1, MYH10, ELOVL5, PSMB8, SDF2L1, SNAI2, FBXO5, GRIA2, ACTG2, AKAP9, PGF, HSD11B1, TGFBR2,
SMPD3, HSPH1, PSMB1, PEBP1, PSMA4, UBE2I, FABP2, HHEX, HNF1A, GABRB1, SERPING1, PDE11A, RABGEF1, KIF3B, CAB39L, TNFAIP3, THRAP3, RGS2, LRRC17, GRIN1, RPL22L1, ARF5, EPB41L3, OSTM1, RBM38,
ITGB1BP1, PEX16, CADPS, OPN3, PCSK4, POU4F2, IGSF8, PHF3, TAGLN3, H3-3A, RND2, HOXB9, TENM4, USP25, MTMR6, DMXL2, SEMA3E, MYOCD, TMEM106C, CHST11, WBP1, PRSS35, FMN2, SOX7, DUSP1,
RCAN3, PSMB4, RSAD2, NCAPG, LPAR1, PSMB9, PLTP, CAMK2B, ABCD3, TMSB10, CD69, SFTPB, PSMC5, TALDO1, GEM, ASAH1, TGM1, POSTN, SLC39A8, ADD3, ITGB1, MAP3K3, STIM1, MRM3, TBC1D8B,
SMAD3, BTK, SKA3, BPNT1, PCDH17, TMED4, CCDC6, KANK4, MBTPS1, AIP, ATG3, ZFPM2, MYOM1, MFAP5, IL17RD, SCG3, ARHGEF1, OLA1, TEK, STK24, GPSM1, ST7, PRUNE2, HSD17B7, CTNNA2,
TMX4, MPP1, GOLIM4, FERMT1, OTULINL, RUNDC3B, CLDN6, LRP10, MIA, MOB3B, PPM1H, NFIA, CFH, GSTZ1, COL5A1, TFPI2, MVP, SLC25A4, BBC3, APOA2, PPP2CA, TRIP13, SYNCRIP, KRT17, NOL3,
TPX2, CYBB, KNG1, RAP1B, PDHX, SYT11, SSPN, ELOA, MTPN, CHKB, HBP1, MGST2, EXOSC9, NEDD4L, CENPQ, GMPPA, RPL39, CCT4, LYST, DLGAP5, OSR1, MRPL16, DNAJC15, GRIA3, ATP6V0D1,
GNB4, CLN3, SPDEF, TTC9, TIMM8A, PID1, TFPI, TIMM10, ATP5PB, RAB3C, IFNGR1, SLC1A4, PRRC2A, FKBP8, RICTOR, SEH1L, SMYD2, ARHGAP45, MDN1, SESTD1, LGI1, TLE2, SERTAD4, ZIC3, MAPK10,
CRAT, GSTK1, NR5A2, TXN2, KIAA1217, GABRB3, APOD, TMEM181, AK4, TGM2, ALDH1A3, MYBL2, ASB12, VSTM2A, FIZ1, THSD7B, BIRC2, KEAP1, PSMB5, ACACB, S100A11, BCAT1, GPD2, SORD, ECHS1,
FGF9, EIF5A, ARHGDIA, COL6A3, SCP2, RPL18A, EPHA3, SPATS2L, CHAC2, TXN, NR2C2, RNMT, CLDN23, SIPA1L1, MRPS12, NANS, FGF4, NDUFB9, SH3GL3, KDM5A, GYS1, PBX3, AIF1L, SPOCK1, FAM43A,
SPAG4, PPP2R2D, GJB6, ADCY1, PPA1, RASGRP2, NAP1L5, PRPF40A, SLCO4C1, EBNA1BP2, SPINK5, YPEL3, POLE2, SC5D, PF4, IKBKG, PHLDA2, MMP10, MAP3K8, MCM10, RCAN1, IRS1, UBD, SRXN1, CHRNA3,
RHEBL1, GPD1, DBP, TRIB1, STK38L, CHFR, HOXA2, ELL3, CCDC88A, ABCB10, ZMYM3, OLFML1, NUP98, USO1, ANXA1, MYNN, CENPW, NAPA, NEB, MCOLN2, MTDH, MTF2, LYPD1, ATRNL1, CNKSR3,
ULK2, PEG10, ZKSCAN1, EPHB3, ARHGEF28, HIC1, SAXO6, ELMO1, CDK5RAP2, CMTM7, C1QTNF5, SP110, BLCAP, ECT2, FHL2, EGLN3, LAMC2, CIRBP, CDO1, ALDH1A2, EZH2, DCX, PPP1R15A, PARPBP, CD3E,
MASTL, RAB12, RPL18, POLD2, GRIK1, ALPK2, CBLC, NOD1, UNC13B, GOLGA2, STMN2, NACC2, ERG, MRPL13, GAR1, OAZ2, SPTBN2, PURB, PRKX, NDUFB3, B3GNT5, PRICKLE2, RCL1, RAB15, ZMPSTE24,
STRN3, SIPA1L2, TSPAN13, HS6ST2, KDSR, APBB1, ITM2C, LHFPL2, PLXNC1, TTLL12, ECHDC2, FAM110B, SURF1, ECHDC3, SOX13, TMTC1, CUL5, TOX, GYG1, DOK4, SLC2A4, BZW2, DNAJC3, FEN1, MAFB,
YWHAZ, PLPPR2, BRCA1, DRD2, MT-ATP8, PPARA, CYP2D6, AKAP12, ALDH7A1, POU5F1, NALF1, PTX3, FAM234B, RAMP3, MAGED1, MTRR, CDCP1, NCK1, CD99L2, KISS1R, WWC1, SBSPON, MAP1A, BUB3, SPINT1,
ARPP21, CAPN1, INKA1, TMED3, DCAF8, METRN, NMT1, ARPC4, SLC25A23, EFNA5, PEX3, C1QTNF4, YPEL2, PPP3CA, SLC66A3, GNS, MTFR1, STAMBPL1, MAMDC2, PDCL3, MGST3, SYTL2, PADI2, IL18R1, RASSF5,
NT5E, DEPDC1, UIMC1, POLD3, PHLDB2, ACSL3, ALPL, NES, SOCS3, STAT5A, CSTB, LCAT, LBP, ASPM, LHCGR, GLS, NRIP1, E2F8, AREG, NCF1, GDI2, DCAF11, DDHD1, EIF1AX, SLC30A7,
RAP2B, GDPD5, SLC39A11, COL4A5, FOXM1, GLTP, PITPNA, STRBP, SLC16A4, TNK2, SEPTIN9, PPP2R5A, STXBP6, BAZ2B, RAB6A, PSMD13, DMD, SNN, IPO5, AGPAT4, TTF2, KIF23, AOX1, PJA2, TPST1,
BACE2, NKX2-5, ISG15, OXR1, SAA4, RTN1, GABRP, RBP4, SP4, WLS, SNX5, SEMA6D, SRSF6, PDE9A, ANXA11, TIMM13, GCA, JADE1, CHAT, SLC38A2, MAD2L1, PON2, ACP5, GATA4, SELL,
TTR, FBN1, MYCN, ADA, SEMA4D, TNKS2, CYP2C18, ERAP1, GAS2L3, SESN1, PFKFB2, WAS, SLC43A1, SLC5A2, TP63, PLLP, F10, PRPF8, SGCB, CD74, GFI1, CORO1C, FABP6, NDUFS2, PPM1G,
MEIS1, DPH5, FLRT3, RGS4, BCL2L13, WWP1, MAP6, SMAD9, H2AZ2, RCN3, SEC23A, SUV39H1, ERBB2, RRAGC, MAX, DVL1, SIVA1

Gene set: Embryo Loss
Link: http://ctdbase.org/detail.go?type=disease&acc=MESH:D020964
